GOCC_PERICENTRIC_HETEROCHROMATIN
Homo sapiens, MSigDB 2026.2.Hs, GO cellular component

pericentric heterochromatin

Exact source: GO:0005721

Members (34):
- SIRT6 (sirtuin 6)
- INCENP (inner centromere protein)
- KMT5C (lysine methyltransferase 5C)
- SNAI1 (snail family transcriptional repressor 1)
- UHRF2 (ubiquitin like with PHD and ring finger domains 2)
- FLYWCH1 (FLYWCH-type zinc finger 1)
- SMARCA5 (SNF2 related chromatin remodeling ATPase 5)
- CHRAC1 (chromatin accessibility complex subunit 1)
- ZNF512 (zinc finger protein 512)
- CENPC (centromere protein C)
- ZNF618 (zinc finger protein 618)
- KDM4A (lysine demethylase 4A)
- MACROH2A1 (macroH2A.1 histone)
- IKZF1 (IKAROS family zinc finger 1)
- HELLS (helicase, lymphoid specific)
- CBX5 (chromobox 5)
- ESCO2 (establishment of sister chromatid cohesion N-acetyltransferase 2)
- BAZ1B (bromodomain adjacent to zinc finger domain 1B)
- NCAPD3 (non-SMC condensin II complex subunit D3)
- SUV39H1 (SUV39H1 histone lysine methyltransferase)
- DNMT1 (DNA methyltransferase 1)
- CFDP1 (chromatin remodeling protein CFDP1)
- CENPA (centromere protein A)
- KDM4D (lysine demethylase 4D)
- BAZ1A (bromodomain adjacent to zinc finger domain 1A)
- EZH2 (enhancer of zeste 2 polycomb repressive complex 2 subunit)
- G2E3 (G2/M-phase specific E3 ubiquitin protein ligase)
- ATRX (ATRX chromatin remodeler)
- LRWD1 (leucine rich repeats and WD repeat domain containing 1)
- CBX1 (chromobox 1)
- SUV39H2 (SUV39H2 histone lysine methyltransferase)
- CENPB (centromere protein B)
- CBX3 (chromobox 3)
- KDM4C (lysine demethylase 4C)
